Organism: Mus musculus
Source: Gene Ontology annotations
Aspect: biological process
Evidence codes: IEP expression pattern; IGI genetic interaction; IMP mutant phenotype

Genes annotated directly (10):
- Atg7 (autophagy related 7): acts upstream of or within, IMP (occurs in cerebral cortex; results in development of pyramidal neuron) PMID:16625205; IMP (occurs in hippocampus; results in development of pyramidal neuron) PMID:16625205
- Atp7a (ATPase, copper transporting, alpha polypeptide): acts upstream of or within, IMP (occurs in cortical layer V; results in development of pyramidal neuron) PMID:2473662
- Dclk2 (doublecortin-like kinase 2): acts upstream of or within, IGI with Dcx (occurs in hippocampus region) PMID:19342486
- Dcx (doublecortin): acts upstream of or within, IGI with Dclk2 (occurs in hippocampus region) PMID:19342486
- Fgfr2 (fibroblast growth factor receptor 2): involved in, IMP PMID:20410112
- Ogdh (oxoglutarate (alpha-ketoglutarate) dehydrogenase (lipoamide)): involved in, IEP PMID:16901643
- Plxna3 (plexin A3): acts upstream of or within, IMP (occurs in hippocampus CA3; results in development of pyramidal neuron) PMID:11683995
- Scyl2 (SCY1-like 2 (S. cerevisiae)): involved in, IMP PMID:26203146
- Slc4a10 (solute carrier family 4, sodium bicarbonate cotransporter-like, member 10): acts upstream of or within, IMP PMID:18165320
- Uqcrq (ubiquinol-cytochrome c reductase, complex III subunit VII): involved in, IEP PMID:16901643

Further genes annotated to more specific terms (5):
Disc1, Adat3, Adat2, Zmiz1, Foxg1

GO term: pyramidal neuron development
The progression of a pyramidal neuron from its initial formation to its mature state.
Identifier: GO:0021860
Parent terms: is a forebrain neuron development; part of pyramidal neuron differentiation
Child terms with annotated genes: pyramidal neuron migration to cerebral cortex (5)
